Unclassified ligand-gated ion channel subunits (LGIC-U)
Drosophila melanogaster, FlyBase gene groups

Identifier: FBgg0001948
Parent terms: subgroup of Ligand-gated ion channels (LGIC)

Members (1):
- NtR (NtR)
